Organism: Homo sapiens
Source: Enrichr library Rummagene kinases
Set type: gene sets mined from supplementary tables of open-access papers
Resource: https://rummagene.com/

Genes (22):
SDHA, SBDS, SETBP1, SDHD, SDHC, SETD2, RUNX1, REL, RET, RB1, SDHB, RHOH, RALGDS, RECQL4, RNF213, RNF2, RPS6KA2, RARA, RRM1, ROS1, RUNX1T1, RNASEL

Gene list: PMC8209618-CAM4-10-3839-s001.docx-3-RAF1 RAF1
Study: PMC8209618
